Organism: Rattus norvegicus
Source: Alliance of Genome Resources disease annotations
Evidence codes: IEA electronic annotation

Associated genes (1):
- Ift172 (intraflagellar transport 172): implicated via orthology, IEA based on IFT172 (Hsa)

Disease: retinitis pigmentosa 71
A retinitis pigmentosa that has material basis in mutation in the IFT172 gene on chromosome 2p23.
Identifier: DOID:0110363
Synonyms: RP71
Parent terms: is a autosomal recessive disease; is a retinitis pigmentosa
